oculomotor nerve formation (GO:0021623)
Mus musculus, miEAA, GO Annotations indirect mature

microRNAs (1):
mmu-miR-124-3p
